Set: bicd2
Organism: Homo sapiens
Source: Harmonizome dataset GeneRIF Biological Term Annotations
Set type: biological term
Association: gene-biological term associations from literature-supported statements describing functions of genes
Measurement: association by literature curation
bicaudal D homolog 2 (Drosophila). This gene is one of two human homologs of Drosophila bicaudal-D and a member of the Bicoid family. It has been implicated in dynein-mediated, minus end-directed motility along microtubules. It has also been reported to be a phosphorylation target of NIMA related kinase 8. Two alternative splice variants have been described. [provided by RefSeq, Jul 2008] (NCBI Entrez Gene Database, 23299)

Genes (3):
BICD2 CENPF INTS13
